endopeptidase activity
Caenorhabditis elegans, Gene Ontology annotations

Catalysis of the hydrolysis of internal, alpha-peptide bonds in a polypeptide chain.

Identifier: GO:0004175
Parent terms: is a peptidase activity
Child terms with annotated genes: aspartic-type endopeptidase activity (27); cysteine-type endopeptidase activity (86); metalloendopeptidase activity (109); serine-type endopeptidase activity (40); threonine-type endopeptidase activity (4); signal peptidase activity (2)
Aspect: molecular function
Evidence codes: IBA biological aspect of ancestor; IDA direct assay; IEA electronic annotation; ISS sequence or structural similarity

Genes annotated directly (4):
- lat-1 (Latrophilin-like protein 1): enables, IDA PMID:22938866; IEA
- grd-2 (Ground-like domain-containing protein): enables, ISS PMID:10523520
- lat-2 (Latrophilin-like protein LAT-2): enables, IDA PMID:22938866; IEA
- ced-3 (Cell death protein 3 subunit p17): enables, IDA PMID:16208361

Genes annotated directly: enables, IEA (4):
- rom-5 (rhomboid protease)
- fce-2 (CAAX prenyl protease 2)
- fce-1 (CAAX prenyl protease 1 homolog)
- C05G5.5 (Metalloprotease TIKI homolog)

Genes annotated directly: enables, IBA (8):
pbs-2, hop-1, pbs-1, immp-1, spe-4, immp-2, sel-12, pbs-5

Further genes annotated to more specific terms (252):
adm-2, adm-4, adt-1, adt-2, adt-3, aex-5, asp-1, asp-12, asp-13, asp-14, asp-15, asp-16, asp-17, asp-18, asp-19, asp-2, asp-3, asp-4, asp-5, asp-6, asp-7, asp-8, asp-9, atg-4.1, atg-4.2,
B0205.1, B0205.9, B0212.3, bli-4, bli-5, C02G6.2, C16A11.3, C16A11.4, C17B7.8, C17C3.15, C32B5.13, C32B5.7, C49C3.8, CD4.8, clp-1, clp-10, clp-2, clp-3, clp-4, clp-6, clp-7, clp-8, clp-9, clpp-1, clpr-1,
clpr-2, clpr-3, clpr-4, cpl-1, cpr-1, cpr-2, cpr-3, cpr-4, cpr-5, cpr-6, cpr-9, cpz-1, cpz-2, csp-1, csp-2, csp-3, ddi-1, dpf-5, dpf-6, dpf-7, dpy-31, dvc-1, egl-3, eif-2A, F09D12.2,
F15D4.4, F19B2.7, F19C6.4, F27D9.13, F27D9.7, F28H6.4, F32H5.1, F42G10.1, F44E7.4, F46F5.5, gon-1, H05C05.2, H12I13.1, hch-1, hrg-7, hum-1, imp-1, imp-2, imp-3, K02E7.10, K02F6.1, K03B8.6, kpc-1, lgmn-1, lido-17,
lonp-1, lonp-2, M57.1, malt-1, mfb-1, mig-17, mppa-1, mppb-1, nas-1, nas-10, nas-11, nas-12, nas-13, nas-14, nas-15, nas-16, nas-17, nas-18, nas-19, nas-2, nas-20, nas-21, nas-22, nas-23, nas-24,
nas-25, nas-27, nas-28, nas-29, nas-3, nas-30, nas-31, nas-32, nas-33, nas-36, nas-37, nas-38, nas-39, nas-4, nas-5, nas-6, nas-7, nas-8, nas-9, nep-1, nep-10, nep-11, nep-12, nep-13, nep-15,
nep-16, nep-17, nep-18, nep-2, nep-20, nep-21, nep-22, nep-23, nep-24, nep-25, nep-26, nep-3, nep-4, nep-5, nep-6, nep-8, nep-9, ogr-2, pigk-1, R05D7.2, R07E3.1, R09F10.1, R13H4.6, rom-1, rom-2,
rom-3, rom-4, sec-11, sep-1, set-24, set-5, spg-7, sup-17, svh-1, T13B5.9, T23G4.2, T28A11.17, T28A11.20, T28A8.3, T28A8.4, T28A8.5, T28A8.6, tag-196, tag-275, tag-329, tasp-1, toh-1, tpp-2, tra-3, try-1,
try-10, try-12, try-14, try-15, try-3, try-4, try-5, try-6, try-7, try-8, try-9, ucr-1, ucr-2.2, ucr-2.3, ulp-4, unc-71, W07B8.4, Y113G7B.15, Y14H12B.2, Y19D10A.6, Y19D10B.6, Y40H7A.10, Y43F4A.1, Y45F10C.1, Y47C4A.1,
Y50D7A.13, Y51A2D.1, Y51A2D.8, Y56A3A.2, Y57A10A.2, Y57A10A.4, Y57A10A.5, Y57A10A.8, Y65B4A.2, Y67H2A.7, Y70C5C.1, Y71H2AM.25, Y71H2AR.2, Y73B3B.1, Y97E10AR.3, Y97E10AR.4, ymel-1, ZK402.1, ZK402.5, ZK430.5, ZK930.6, zmp-1, zmp-2, zmp-3, zmp-4,
zmp-5, zmp-6
